# extraction of mislocalized protein from ER membrane

Organism: Sus scrofa
Source: Gene Ontology annotations
Aspect: biological process
Evidence codes: IBA biological aspect of ancestor; IEA electronic annotation

The removal of a mislocalized protein from the endoplasmic reticulum (ER) membrane.

Genes annotated directly (1):
- ATP13A1 (ATPase 13A1): involved in, IBA; IEA

Identifier: GO:0140569
Parent terms: is a extraction of mislocalized protein from membrane
